Organism: Bos taurus
Source: Gene Ontology annotations
Aspect: cellular component
Evidence codes: IBA biological aspect of ancestor; IEA electronic annotation; ISA sequence alignment; ISS sequence or structural similarity

Genes annotated directly (13):
- FOLR1 (folate receptor alpha): located in, ISS
- A0A3Q1MBI9: is active in, IEA
- PRND (prion like protein doppel): is active in, IBA | located in, IEA; ISS
- GP1BA (glycoprotein Ib platelet subunit alpha): colocalizes with, IEA
- LY6G5B (lymphocyte antigen 6 family member G5B): colocalizes with, IBA; IEA
- CD14 (CD14 molecule): is active in, IBA | located in, ISS
- LY6G5C (lymphocyte antigen 6 family member G5C): colocalizes with, IBA
- B4GALT1 (beta-1,4-galactosyltransferase 1): located in, ISS; IEA
- LY6G6C (lymphocyte antigen 6 family member G6C): colocalizes with, IBA
- CD79A (CD79a molecule): is active in, IBA | located in, ISS; IEA
- ENPP3 (ectonucleotide pyrophosphatase/phosphodiesterase 3): is active in, IBA | located in, ISS; IEA
- KCNMA1 (potassium calcium-activated channel subfamily M alpha 1): located in, ISA PMID:8973172
- CCR5 (C-C motif chemokine receptor 5): is active in, IBA | located in, ISS; IEA

Genes annotated directly: is active in, IBA (113):
CCRL2, ATP6AP2, BTN1A1, CCR3, LOC529792, E1B813, SLAMF7, MOG, CD3D, ACKR2, ULBP17, LOC522128, E1BI37, CXCR4, CLEC4E, LOC112443864, PDCD1LG2, TMIGD2, LOC512672, LOC100336795, CD163L1, LIFR, IFI47, CSF2RA, RTN4RL2,
G5E6C5, G5E622, CD3G, XCR1, FCER2, CLEC10A, HMCN2, IL21R, CD248, GFRA1, HEPACAM, CLEC4G, G3X693, LOC112447767, LOC504295, PLET1, FCGR3A, BoLA, A0A3Q1LHS9, CLEC4F, FCRL3, IL2RA, CX3CR1, CLEC4D, FCGR2B,
LOC617565, FCRL1, CXCR1, ASGR2, FCRLA, CD27, LOC529196, CD163, A0A3Q1M4A5, IL3RA, LY9, SELE, G3X7K3, ACKR4, LEPR, F1MHU6, CD1B5, GFRA2, A0A3Q1LPJ9, CCR8, CD1A, CD1D, CD276, IL13RA2, SLAMF8,
CLEC4A, CD1E, IL23R, P13753, LOC112445787, A0A3Q1NAG4, IL6R, LOC112442047, FCRL5, SLAMF9, CLEC6A, GFRA4, ULBP21, MR1, IL12RB1, ULBP13, CD80, P13752, FCGR2A, LOC516008, SLAMF6, CD207, LOC112442048, CLEC12B, PRLR,
GHR, CCR6, WC1, EPOR, FAS, TNFRSF13C, MILR1, LOC783508, G3N2K2, LOC101910148, AZGP1, CCR7, WC-7

Genes annotated directly: located in, IEA (77):
- ABCG1 (ATP binding cassette subfamily G member 1)
- ACE (angiotensin I converting enzyme)
- ADGRA3 (adhesion G protein-coupled receptor A3)
- ALCAM (activated leukocyte cell adhesion molecule)
- AMOT (angiomotin)
- ANO1 (anoctamin 1)
- ANPEP (alanyl aminopeptidase, membrane)
- ANTXR2 (ANTXR cell adhesion molecule 2)
- ASTN1 (astrotactin 1)
- CD19 (CD19 molecule)
- CD244 (CD244 molecule)
- CD274 (CD274 molecule)
- CD34 (CD34 molecule)
- CD4 (CD4 molecule)
- CD5 (CD5 molecule)
- CD74 (CD74 molecule)
- CD83 (CD83 molecule)
- CD9 (CD9 molecule)
- CDH5 (cadherin 5)
- CHRNA4 (cholinergic receptor nicotinic alpha 4 subunit)
- CLCN3 (chloride voltage-gated channel 3)
- CLPTM1 (CLPTM1 regulator of GABA type A receptor forward trafficking)
- CTLA4 (cytotoxic T-lymphocyte associated protein 4)
- CTSK (cathepsin K)
- CXCL10 (C-X-C motif chemokine ligand 10)
- DAG1 (dystroglycan 1)
- DNAI2 (dynein axonemal intermediate chain 2)
- EFNA5 (ephrin A5)
- ENG (endoglin)
- ENPEP (glutamyl aminopeptidase)
- FCGR1A (Fc gamma receptor Ia)
- FCRL6 (Fc receptor like 6)
- FGG (fibrinogen gamma chain)
- FLOT1 (flotillin 1)
- GFRA3 (GDNF family receptor alpha 3)
- GLRA1 (glycine receptor alpha 1)
- GPC4 (glypican 4)
- GSR (glutathione-disulfide reductase)
- ICOS (inducible T cell costimulator)
- IDE (insulin degrading enzyme)
- IGSF21 (immunoglobin superfamily member 21)
- IL13 (interleukin 13)
- IL17A (interleukin 17A)
- IL2RB (interleukin 2 receptor subunit beta)
- IL33R (interleukin 33 receptor)
- ITGA1 (integrin subunit alpha 1)
- ITGA5 (integrin subunit alpha 5)
- ITGAE (integrin subunit alpha E)
- ITGAL (integrin subunit alpha L)
- ITGB6 (integrin subunit beta 6)
- KDR (kinase insert domain receptor)
- LAMP1 (lysosomal associated membrane protein 1)
- LDLR (low density lipoprotein receptor)
- LRP2 (LDL receptor related protein 2)
- MCAM (melanoma cell adhesion molecule)
- NCAM1 (neural cell adhesion molecule 1)
- P2RX1 (purinergic receptor P2X 1)
- PTPRC (protein tyrosine phosphatase receptor type C)
- S1PR1 (sphingosine-1-phosphate receptor 1)
- SCNN1A (sodium channel epithelial 1 subunit alpha)
- SCNN1B (sodium channel epithelial 1 subunit beta)
- SDC1 (syndecan 1)
- SEMA7A (semaphorin 7A)
- SLC22A11 (solute carrier family 22 member 11)
- SLC2A4 (solute carrier family 2 member 4)
- SPA17 (sperm autoantigenic protein 17)
- TAS2R16 (taste 2 receptor member 16)
- TFR2 (transferrin receptor 2)
- TFRC (transferrin receptor)
- TGFBR3 (transforming growth factor beta receptor 3)
- THBS1 (thrombospondin 1)
- THY1 (Thy-1 cell surface antigen)
- TLR8 (toll like receptor 8)
- TMC1 (transmembrane channel like 1)
- TNFRSF11A (TNF receptor superfamily member 11a)
- TNFRSF9 (TNF receptor superfamily member 9)
- VTCN1 (V-set domain containing T cell activation inhibitor 1)

Genes annotated directly: located in, IEA | is active in, IBA (10):
ADA, CD28, CD3E, CD40, CD8A, CXCR3, IL2RG, PECAM1, SELL, SELP

Genes annotated directly: is active in, IBA | located in, IEA (9):
CXCR5, FCER1G, IL12RB2, IL31RA, IL6ST, IL7R, MS4A1, P4HB, RS1

Further genes annotated to more specific terms (1):
LCT

GO term: external side of plasma membrane
The leaflet of the plasma membrane that faces the extracellular side of the cell, including any protein embedded in, attached to, or peripherally associated with it.
Identifier: GO:0009897
Synonyms: external leaflet of plasma membrane; outer surface of cytoplasmic membrane
Parent terms: is a side of membrane; part of plasma membrane; part of cell surface
Child terms with annotated genes: external side of apical plasma membrane (1)
